PSMC1
Homo sapiens, miEAA, miRTarBase mature

microRNAs (14):
hsa-miR-1200, hsa-miR-1250-3p, hsa-miR-150-5p, hsa-miR-16-5p, hsa-miR-2116-3p, hsa-miR-26b-5p, hsa-miR-3074-5p, hsa-miR-342-5p, hsa-miR-378a-5p, hsa-miR-4713-5p, hsa-miR-532-3p, hsa-miR-539-5p, hsa-miR-580-3p, hsa-miR-7152-5p
